# positive regulation of DNA damage response, signal transduction by p53 class mediator

Organism: Danio rerio
Source: Gene Ontology annotations
Aspect: biological process
Evidence codes: IEA electronic annotation

Any process that activates, maintains or increases the rate of the cascade of processes induced by the cell cycle regulator phosphoprotein p53, or an equivalent protein, in response to the detection of DNA damage.

Genes annotated directly (1):
- eef1e1 (eukaryotic translation elongation factor 1 epsilon 1): involved in, IEA

Identifier: GO:0043517
Synonyms: positive regulation of p53 induced by DNA damage response; up regulation of DNA damage response, signal transduction by p53 class mediator; up-regulation of DNA damage response, signal transduction by p53 class mediator; upregulation of DNA damage response, signal transduction by p53 class mediator
Parent terms: is a regulation of DNA damage response, signal transduction by p53 class mediator; is a positive regulation of signal transduction by p53 class mediator
Regulates: positively regulates DNA damage response, signal transduction by p53 class mediator
